# porphobilinogen synthase activity

Organism: Candida albicans SC5314
Source: Gene Ontology annotations
Aspect: molecular function
Evidence codes: IBA biological aspect of ancestor; NAS non-traceable author statement

Catalysis of the reaction: 2 5-aminolevulinate = 2 H2O + H+ + porphobilinogen.

Genes annotated directly (1):
- HEM2 (porphobilinogen synthase): enables, NAS PMID:15387822; IBA

Identifier: GO:0004655
Synonyms: aminolevulinate dehydratase activity; delta-aminolevulinic acid dehydratase activity
Parent terms: is a hydro-lyase activity
